Psora-4
Homo sapiens, Probes & Drugs

Targets (20):
- HIF1A (hypoxia inducible factor 1 subunit alpha): biochemical pActivity 4.6
- KCNA5 (potassium voltage-gated channel subfamily A member 5): biochemical pActivity 8.11
- CYP2C9 (cytochrome P450 family 2 subfamily C member 9): biochemical pActivity 7.0
- HSD17B10 (hydroxysteroid 17-beta dehydrogenase 10): biochemical pActivity 4.8
- LMNA (lamin A/C): biochemical pActivity 5.1
- PMP22 (peripheral myelin protein 22): biochemical pActivity 5.52
- NFKB1 (nuclear factor kappa B subunit 1): biochemical pActivity 6.35
- NPSR1 (neuropeptide S receptor 1): biochemical pActivity 4.9
- CHRM1 (cholinergic receptor muscarinic 1): biochemical pActivity 5.12
- NFO: biochemical pActivity 4.95
- ALDH1A1 (aldehyde dehydrogenase 1 family member A1): biochemical pActivity 4.5
- CYP2C19 (cytochrome P450 family 2 subfamily C member 19): biochemical pActivity 7.2
- KDM4E (lysine demethylase 4E): biochemical pActivity 4.45
- TSHR (thyroid stimulating hormone receptor): biochemical pActivity 4.6
- CYP3A4 (cytochrome P450 family 3 subfamily A member 4): biochemical pActivity 6.4
- CYP1A2 (cytochrome P450 family 1 subfamily A member 2): biochemical pActivity 6.3
- KCNA3 (potassium voltage-gated channel subfamily A member 3): blocker; biochemical pActivity 6.14; cellular pActivity 8.52
- MAPK1 (mitogen-activated protein kinase 1): biochemical pActivity 6.9
- CYP2D6 (cytochrome P450 family 2 subfamily D member 6 (gene/pseudogene)): biochemical pActivity 7.3
- BLM (BLM RecQ like helicase): biochemical pActivity 4.6
